fructose:sodium symporter activity
Macaca mulatta, Gene Ontology annotations

Enables the transfer of a solute or solutes from one side of a membrane to the other according to the reaction: D-fructose(out) + Na+(out) = D-fructose(in) + Na+(in).

Identifier: GO:0140930
Parent terms: is a fructose transmembrane transporter activity; is a carbohydrate:monoatomic cation symporter activity; is a solute:sodium symporter activity
Aspect: molecular function
Evidence codes: IBA biological aspect of ancestor; IEA electronic annotation

Genes annotated directly (1):
- SLC5A10 (solute carrier family 5 member 10): enables, IBA; IEA
